Organism: Homo sapiens
Source: Enrichr library Virus-Host PPI P-HIPSTer 2020
Set type: human proteins that interact, or are predicted to interact, with a virus or viral protein
Resource: http://phipster.org/

Genes (463):
MAP4K4, EP300, SCYL2, RIPK1, PLK1, BMPR1B, ENAH, BMPR2, CAB39, CDK9, EPHB2, CDK2, STAT1, MAPK12, EPHA3, SBK3, SUMO2, PRKX, MYLK4, DIAPH1, TTBK1, CSNK1G3, DDR2, PHKG1, DAAM1,
PRKD1, ESR1, RPS6KL1, CCNC, EML6, DCLK1, PRKCZ, SIRT1, LILRB1, MARK1, MUSK, YWHAB, MELK, DIPK2B, CDKN2A, GRB2, MARK2, TBCK, DIPK1C, CDC42BPG, VRK3, MAP2K7, ULK2, CUL1, PSKH1,
ABL2, MAP4K1, MAPK6, RPS6KA3, BAIAP2L2, CDK5R2, IRS2, STK26, CTDP1, PDIK1L, GLIS3, NEK8, CTNNB1, ROCK1, CSNK1A1, CNTD1, FLT1, BTK, HIPK1, CAMK1, EIF2AK2, TTBK2, MAP3K1, SHF, AURKC,
ASAP1, CSNK2A1, BRSK2, NEK5, RPS6KA5, CLK4, RPS6KA4, PAK1, CDK4, GRK2, SHANK3, SNRK, KIDINS220, ITK, TNK1, CCNL2, NOTCH1, WASF1, CSNK1G2, STK4, HIPK4, IRAK4, TNK2, CDK5, COPB1,
PLEKHA7, MARK4, CDK7, PXK, PKN3, PKN1, EZR, CCNYL3, ADCK2, MAPK8IP3, EPS15, GRK5, HSPA4, SFN, MACF1, EML5, SIK3, BARD1, PCK1, CAPN1, SRPK1, STK11, CCNYL2, LYN, PRKAR1B,
EGFR, SBK2, IKBKE, MAP2K2, PLK3, CTR9, UIMC1, CCNI, TTN, PRSS3, LRRK2, NRBP1, FGFR2, DGKZ, ALK, STK24, EPHB3, ERBB2, NEK9, RBL2, RB1, ADCK5, MAK, DYRK3, NEK4,
FN1, ADCK1, PRKG2, HSP90AB1, GSK3B, CDK14, CDK13, STKLD1, SYK, NEK10, STAT3, MINK1, RUNX1T1, CAMKV, TSSK6, COBL, GAK, RPS6KB1, ARHGEF4, LY6G6F, CILK1, KSR2, PRKY, PTPRR, RIOK3,
CABLES2, ITPR3, PLS3, MAP3K11, PRKCQ, TAP2, MSN, PLA2G2F, NDUFA9, CDKL2, APP, CCND1, SBK1, MYLK3, CDK1, MAP3K19, LMTK1, MAPK1, VCP, CSK, CIT, ERN2, PTK2B, PHLPP1, MAPK14,
YWHAE, TEC, EPHA8, CSNK2A2, MAPKAPK2, MAP3K10, CSNK1A1L, FGFR1, PKMYT1, STK32B, DAPK3, CHEK2, DAPK2, MAP3K3, MAP3K13, FRK, SLK, CCNA1, MAP2K1, AURKA, PIM1, NUAK1, PRKACA, STK32C, TYK2,
LILRB2, TNNI3K, USP39, ACVR1B, STK3, CLK3, BRCA1, SRPK2, MAP4K3, STK31, ARHGAP32, EPHA5, ARHGAP20, NIM1K, NFKB1, FRMPD2, CSNK1G1, TRIM28, UBD, MEF2A, HGS, MAPK8IP1, CAMK2B, ADGRG2, DAPK1,
CCNG1, EPN1, SRMS, SUMO1, TRIB3, OXSR1, IGF1R, LCK, YWHAZ, PRKCB, NLK, KANK4, ILF3, LIMK1, PKM, EPHA2, PPP1R12A, STK25, ROCK2, BCR, CHUK, PRKD3, PLK2, AKT2, STK17B,
TRIB1, SGK3, RPS6KB2, CDK20, IRS4, GLI1, CDK10, MAPKAPK5, DIPK2A, ERBB3, BAG3, COQ8A, FGFR4, FASLG, SCYL3, CCND2, SIK1, PHKG2, RBL1, EPHA10, TSSK3, PRKCD, ULK3, JAK2, MMS19,
MAP2K3, SRC, ACVR2B, LMTK3, DDX3X, CSNK1E, AKT1, PDPK2P, PAK2, ATXN7, PRKAR2A, VARS1, DCLK2, INSR, MALT1, NRBP2, RSKR, GSK3A, ILK, CDK18, EPHA4, DYRK1A, TNIK, PRKAA1, SGK2,
IRS1, MAPK4, LTK, JAK3, YWHAG, PDGFRB, VCAM1, CDK5R1, PRKD2, PSKH2, MAP3K14, ACVR1C, GRK1, PRKAB1, TRIB2, PFAS, EPHB1, PRKACB, MAPK15, CPNE7, RET, KIT, SSH2, RIPK2, GRK7,
JAK1, ARHGAP23, PSMD4, DIPK1A, RPS6KC1, TESK2, CTTNBP2, PRKCE, GRK4, HSP90AA1, CAMK2A, CCNF, CD8A, ABL1, TP53, BRAF, MATK, PTPN7, NPR1, HIPK2, ITGA4, MEF2C, CAMK1D, CDKL1, PDE4D,
CCNE1, MAP3K8, YWHAH, FYN, MAPK3, PIM3, RAF1, STK40, KALRN, ATP1B1, PAICS, CCNA2, MYC, EPHB4, NEK3, MAP4K2, BMPR1A, STK32A, EVL, GIN1, MAP2K6, MAPKAPK3, PNCK, NEK7, CCNB1,
HDAC1, DYRK1B, DIPK1B, ANKS1A, TSSK2, CHEK1, ELAVL1, PTK2, TAOK1, HCK, YWHAQ, DHX9, TGFBR1, PRKCA, MAST4, PRKCH, REPS1, HNRNPA2B1, MAP3K5, MAP3K4, UBC, PKDCC, TEX14, PAK4, CELSR1,
RPS6KA2, IRAK1, MAP3K2, WEE2, RAB24, ARAF, CAMKK1, BMX, CAMKK2, CCND3, CCNP, CDKL4, ADRB2, AAK1, MAPK11, MOK, STK33, PRKAR2B, MAP3K7, PDPK1, SQSTM1, NTRK1, PFKFB1, YES1, LATS1,
B2M, MARK3, RAD23B, ATM, MARCKS, TARS1, EPHA6, MYH9, SCYL1, ULK4, RPL27A, EPHA7, RPS6KA1

Gene set: Human betaherpesvirus 7 tegument serine/threonine protein kinase (gene: U69)
